microRNA set: GO0016004 phospholipase activator activity
Species: Mus musculus
Database: miEAA, miRWalk GO mature

microRNAs (4):
- mmu-miR-124-3p
- mmu-miR-340-5p
- mmu-miR-451a
- mmu-miR-9-5p
